# lipoxin B4 metabolic process

Organism: Mus musculus
Source: Gene Ontology annotations
Aspect: biological process
Evidence codes: ISO sequence orthology

The chemical reactions and pathways involving lipoxin B4. Lipoxin B4 is a C20 hydroxy fatty acid having (5S)-, (14R)- and (15S)-hydroxy groups as well as (6E)- (8Z)-, (10E)- and (12E)-double bonds.

Genes annotated directly (1):
- Cyp4f18 (cytochrome P450, family 4, subfamily f, polypeptide 18): involved in, ISO

Further genes annotated to more specific terms (1):
Alox12

Identifier: GO:2001304
Synonyms: lipoxin B4 metabolism; LXB4 metabolic process; LXB4 metabolism
Parent terms: is a long-chain fatty acid metabolic process; is a unsaturated fatty acid metabolic process; is a fatty acid derivative metabolic process
Child terms with annotated genes: lipoxin B4 biosynthetic process (1)
